normal protein localization to P-bodies
Schizosaccharomyces pombe, PomBase single-locus phenotype annotations

A cell phenotype observed in the vegetative growth phase of the life cycle in which the localization of a protein to P-bodies is normal (i.e. indistinguishable from wild type).

Identifier: FYPO:0006002
Synonyms: normal protein localisation to P-bodies; normal protein localization to cytoplasmic P-bodies; normal protein localization to P-bodies during vegetative growth; normal protein localization to P-body
Parent terms: is a normal protein localization during vegetative growth

Genes whose perturbation gives this phenotype (3):
- lsm1 (mRNA-decapping complex subunit Lsm1): lsm1delta (deletion, microscopy) PMID:28031482
- pdc1 (protein pdc1): pdc1+ (wild_type, Overexpression, microscopy) PMID:32071154
- pdc2 (topoisomerase II-associated deadenylation-dependent mRNA-decapping factor): pdc2+ (wild_type, Overexpression, microscopy) PMID:32071154
